CDK19 (Homo sapiens): relations recorded in MSigDB transcription factor motif sets

CDK19 has its expression controlled by CUX1; FOXO4; NRF1; PBX1; RFX1; SP1; TAL1; TCF3; TCF4.